# ncRNAs involved in STAT3 signaling in hepatocellular carcinoma

Organism: Homo sapiens
Source: Harmonizome dataset WikiPathways Pathways 2024
Set type: pathway
Association: protein-pathway associations from curated pathways
Measurement: association by literature curation

Genes (13):
IL6, JAK3, IL6R, JAK2, JAK1, ZEB1, IL6ST, RELA, IL11RA, SOX4, NFKB1, STAT3, IL11

Link: https://www.wikipathways.org/pathways/WP4337.html
